Organism: Schizosaccharomyces pombe
Source: Gene Ontology annotations
Aspect: biological process
Evidence codes: IBA biological aspect of ancestor; ISO sequence orthology

Genes annotated directly (5):
- rrp45 (exosome subunit Rrp45): involved in, IBA
- rex3 (exonuclease Rex3): involved in, ISO
- rrp43 (exosome subunit Rrp43): involved in, IBA
- rrp42 (exosome subunit Rrp42): involved in, IBA
- rex1 (3'-5'- exoribonuclease Rex1): involved in, ISO

GO term: U5 snRNA 3'-end processing
Any process involved in forming the mature 3' end of a U5 snRNA molecule.
Identifier: GO:0034476
Synonyms: U5 snRNA 3' end processing
Parent terms: is a snRNA 3'-end processing
